CTD Gene-Chemical Interactions
Organism: Homo sapiens
Source: Harmonizome
Chemical-gene interactions curated from literature

2,6-diamino-4-hydroxy-5-formamidopyrimidine: NEIL1, OGG1
4-(2'-methoxyphenyl)-1-(2'-(N-(2''-pyridinyl)-4-iodobenzamido)ethyl)piperazine: HTR1A
3-(phenylsulfonyl)-4-(2-(4-(2-(3,7,11-trimethyldodeca-2,6,10-trienylthio)benzoyl)piperazin-1-yl)ethoxy)-1,2,5-oxadiazole-2-oxide: AKT1, MAPK1, MAPK3, RAF1
dibenzo(a,l)pyrene 11,12-dihydrodiol: UGT2A1
chlorophenyl isocyanate: CYP2C9, CYP3A4
Coloring Agents: KRAS
bis(2-hydroxy-2-ethylbutanoato)oxochromate(V): CASP3, CAT, FYN, LCK, LYN
Fats: CCK, NTS
6-(4-(3-(2-methylpyrrolidin-1-yl)propoxy)phenyl)-2H-pyridazin-3-one: HRH3
UH 232: DRD2, DRD3
1,1-bis(3'-indolyl)-1-(4-hydroxyphenyl)methane: SLC6A3, TH
N'-((1E)-(4-(diethylamino)phenyl)methylene)-4-hydroxybenzohydrazide: ESRRB, ESRRG
naphtho(2,3-a)pyrene: AHR
Akt-I-1 compound: BAD, BIRC2, BIRC3
8-fluoro-12-(4-methylpiperazin-1-yl)-6H-(1)benzothieno(2,3-b)(1,5)benzodiazepine: DRD1, DRD2, HRH1, HTR1A, HTR2A
Trichlormethiazide: SLC12A7, TPMT
2-methoxy-1,4-naphthoquinone: MMP9
  A naphthoquinone that is naphthalene-1,4-dione substituted by a methoxy group at position 2. It has been isolated from the roots of Rubia yunnanensis. (Chemical Entities of Biological Interest Ontology, CHEBI_69522)
PF-2341066: MET
2-phenyl-2-(1-piperidinyl)propane: CYP2B6
aza-(6)-gingerol: LEP, TNF
6-ethyl-6-(4-((phenylthio)methyl)phenyl)-6,7-dihydrobenzo(b)pyrrolo(1,2-d)(1,4)oxazepin-7-one: ADK
1-ethyl-2-benzimidazolinone: KCNN3, LYZ
  An imidazole that has formula C9H10N2O. (Chemical Entities of Biological Interest Ontology, CHEBI_34076)
7-chlorobenz(a)anthracene: CYP1A2
plant extract, Houttuynia cordata: CCL17, IL4, IL5, TNF
N-acetylleucyl-leucyl-methioninal: AR, CAPN1
  A peptide that has formula C19H35N3O4S. (Chemical Entities of Biological Interest Ontology, CHEBI_7209)
6-methylbenzo(a)pyrene: AHR
4-methylbenz(a)anthracene: AHR
U 74389F: F3, NOS3
2,4-dinitroimidazole-1-ethanol: GSR
1,1-bis(3'-indolyl)-1-(p-anisyl)methane: SLC6A3, TH
